# STAT2

Organism: Homo sapiens
Source: miEAA, TransmiR Transcription factors precursor

microRNAs (29):
hsa-mir-10399, hsa-mir-5193, hsa-mir-6755, hsa-mir-10393, hsa-mir-5094, hsa-mir-3614, hsa-mir-7106, hsa-mir-4727, hsa-mir-6769a, hsa-mir-12136, hsa-mir-6125, hsa-mir-92b, hsa-mir-6839, hsa-mir-5009, hsa-mir-641, hsa-mir-1322, hsa-mir-6751, hsa-mir-5088, hsa-mir-1278, hsa-mir-1205, hsa-mir-320e, hsa-mir-1284, hsa-mir-6766, hsa-mir-4485, hsa-mir-3202-2,
hsa-mir-5087, hsa-mir-21, hsa-mir-6859-1, hsa-mir-555
